CPEB2 (Homo sapiens): relations recorded in curated interaction databases

CPEB2 interacts with ATG2A (BioGRID) [PMID 22157746]; ATP1B2 (BioGRID) [PMID 22157746]; BSCL2 (BioGRID) [PMID 22157746]; C2CD2L (BioGRID) [PMID 22157746]; CAPN15 (BioGRID) [PMID 22157746]; COPS7A (BioGRID) [PMID 22157746]; CPEB4 (BioGRID) [PMID 33961781]; DMRTB1 (BioGRID) [PMID 34133714]; EEF2 (BioGRID) [PMID 22157746]; ERI3 (BioGRID) [PMID 22157746]; GAA (BioGRID) [PMID 22157746]; GABBR1 (BioGRID) [PMID 22157746]; GPX7 (BioGRID) [PMID 26446990]; HIF1A (BioGRID) [PMID 22157746]; KEAP1 (BioGRID) [PMID 22157746]; KIF14 (BioGRID) [PMID 31586073]; MEX3B (BioGRID) [PMID 29395067]; MT-ATP6 (BioGRID) [PMID 22157746]; NECAB2 (BioGRID) [PMID 22157746]; NUP35 (BioGRID) [PMID 32344865]; OTUB1 (BioGRID) [PMID 22157746]; PIGS (BioGRID) [PMID 22157746]; PSAP (BioGRID) [PMID 22157746]; PUF60 (BioGRID) [PMID 22157746]; RBPMS (BioGRID) [PMID 34133714].
CPEB2 interacts with SEMA4B (BioGRID) [PMID 22157746]; SORBS3 (BioGRID) [PMID 22157746]; SPARC (BioGRID) [PMID 22157746]; TFIP11 (BioGRID) [PMID 34133714]; TUBA1A (BioGRID) [PMID 22157746]; U2AF1 (BioGRID) [PMID 34133714]; USP42 (BioGRID) [PMID 34133714]; VIRMA (BioGRID) [PMID 29507755].